Organism: Candidozyma auris
Source: Gene Ontology annotations
Aspect: biological process
Evidence codes: IEA electronic annotation

Genes annotated directly (2):
- B9J08_002994: acts upstream of or within, IEA
- MET6 (5-methyltetrahydropteroyltriglutamate-homocysteine S-methyltransferase): acts upstream of or within, IEA

Further genes annotated to more specific terms (1):
- CJI97_003933

GO term: adenine biosynthetic process
The chemical reactions and pathways resulting in the formation of adenine, 6-aminopurine, one of the five main bases found in nucleic acids and a component of numerous important derivatives of its corresponding ribonucleoside, adenosine.
Identifier: GO:0046084
Synonyms: adenine anabolism; adenine biosynthesis; adenine formation; adenine synthesis
Parent terms: is a purine nucleobase biosynthetic process; is a adenine metabolic process
Child terms with annotated genes: adenine salvage (1)
